Organism: Homo sapiens
Source: Enrichr library DisGeNET
Set type: genes associated with a disease
Resource: https://www.disgenet.org

Genes (18):
ADH1B, ADM, ALDH2, ANKK1, BDNF, COMT, CSF2, DRD2, DRD3, GNB3, GRN, H19, HTR2A, LAMC2, MTHFR, PPIEL, SLC6A4, SMS

Gene set: Bipolar II disorder
